Relations of Homo sapiens DPAGT1 in curated interaction databases, through Pathway Commons

DPAGT1 interacts with ADPGK (BioGRID) [PMID 33961781]; ALOX12B (IntAct/BioGRID) [PMID 28514442, 33961781]; APEX1 (BioGRID) [PMID 28986522]; ARMCX4 (IntAct/BioGRID) [PMID 28514442, 33961781]; CD1E (IntAct/BioGRID) [PMID 28514442, 33961781]; CUL3 (IntAct/BioGRID) [PMID 21145461]; F2 (BIND) [PMID 8136362]; HNF4A (BIND) [PMID 14988562]; HSPA8 (BioGRID) [PMID 32687490]; HTT (IntAct) [PMID 32814053]; LSM8 (BioGRID) [PMID 15231747]; MAX (BIND) [PMID 12808131]; MFSD3 (IntAct/BioGRID) [PMID 21988832]; MYC (BIND) [PMID 12808131]; OLFML3 (BioGRID) [PMID 33961781]; RAB21 (IntAct/BioGRID) [PMID 28514442]; SCCPDH (IntAct/BioGRID) [PMID 28514442]; ST3GAL2 (IntAct/BioGRID) [PMID 28514442, 33961781]; STX4 (IntAct/BioGRID) [PMID 28514442]; TAF1 (BIND) [PMID 12808131].